# PMC8144624-41598 2021 90212 MOESM2 ESM.xlsx-6 Hrs Ps LPS-Duck Gene Name IRF6

Organism: Homo sapiens
Source: Enrichr library Rummagene transcription factors
Set type: gene sets mined from supplementary tables of open-access papers
Resource: https://rummagene.com/

Genes (190):
ABCC5 PLD4 TPM3 UBASH3A TRDMT1 CACYBP GCH1 ENTPD4 TRAPPC4 OTUD1 TRMT11 KLF6 PAFAH1B1 KIF3B BATF NKX6-3 SEC31B NOP58 FANCI ACO2 SMOX MME MTCH1 GEMIN2 UQCRFS1
MRPL22 CCT3 RBM5 FBXL3 EFCAB5 CCT8 SLC25A36 BAG3 ATIC CLINT1 IL20RA TIA1 GET4 ATPSCKMT DNAJA1 IGHMBP2 CDCA7L ILF3 HSPA8 SAMM50 GGA3 HSPH1 CCR7 MAP2K4 HSP90AA1
IQGAP1 TRAF1 CDC14A ADORA2B CCR4 ATP6V1H TMEM255A CLCN5 TM9SF3 NFKBIZ TENT2 PTPN1 AHSA1 PLOD1 CALD1 CCDC82 VDAC3 HDAC2 CCT4 NAPB HNRNPA2B1 TTC4 SLC4A8 NUFIP2 TOLLIP
GPR183 DTNA NCLN RNF111 CDC5L ETS1 SUZ12 HK1 IL22RA2 HMG20A GIN1 CYGB DNAJB4 DYNLL1 VPS35L LRRC41 EMC2 DMD GPR34 SKIC8 GRAP2 IL7R NCALD PLXNA2 LAP3
SLC5A3 PKNOX1 UBLCP1 CD3E PM20D1 HSPA2 BLVRA MESD TSEN54 KAT7 PUS7L ELF2 PLCG1 TIMM17A LIPG PTGES2 PER3 PMPCB HSPA9 ETNK1 FBXO21 TMEM106A JMJD6 HSP90AA4P GPAT4
WSB1 DAPK1 MYO5A CNN3 NT5E ARL6 CD40LG KDM2B CD226 NFYA BCL11B SKAP1 ACOX3 CLK1 BDH1 VGLL1 TCP1 CARF DDX49 CISD1 SH2D1A NUP98 UQCRFS1P1 TMEM50B HSPD1
PGD CUL1 AMN1 NAE1 FXR1 ZCCHC8 TAPT1 NEDD4 BAG5 SGCB DNAJA4 NDST4 CPT2 ACSBG2 AK3 HSPA4L DRD4 CERS5 ZC3H12A RBM33 TFPI EIF2D IRAK2 HGSNAT NDRG3
DUSP10 FAN1 CCT5 RIOX1 MAPDA SUSD1 SUMF2 PMS1 FUBP1 CCT2 SEMA4D HSPA4 NUDC PIK3IP1 NDE1

Study: PMC8144624
